hsa-miR-4712-3p
Homo sapiens, Harmonizome dataset TargetScan Predicted Conserved microRNA Targets

Link: http://www.targetscan.org/cgi-bin/targetscan/vert_70/targetscan.cgi?mirg=hsa-miR-4712-3p
Set type: microRNA
Association: target gene-microRNA associations predicted using conserved miRNA seed sequences
Measurement: association by computational motif search

Genes (97):
GPBP1 KCNT2 AFF2 CRKL DLG3 NFIA STEAP2 CACNA1C TNFAIP6 FAM120C SCRN3 GLG1 ACTN4 BACH2 PSME3 OLA1 RABGAP1 PPP1R17 PCMTD1 CASP3 GPR158 ADAT2 KIF1B DPP10 RIOK3
PPP3R2 XRN1 MIER3 AK2 RGMA KCTD16 RANBP10 SLC7A14 DCC ERCC6L2 LHX1 HSPA12A RPRD1B SAR1A PRRX1 FLT1 EFCAB14 RNF185 PKD2 SH2D4B EBF3 FNDC5 FRMD5 THRB CEP63
RALGPS1 SAMD4B DCUN1D5 NSD2 CYCS CELF2 HIPK2 SLC6A6 USP14 FRMD4A GSPT1 SIX4 TMEM178B ERO1A GNAL CLCN3 NEO1 BCLAF3 MNT RASL10B BTRC PRICKLE2 ULK2 FAM217B ZBTB44
UNC5D GPAT4 EIF4E3 VGLL4 STRN TRPC5 CTDSP2 C1orf21 FAM86C1P AHR RTN4RL1 PREPL MSL1 TMEM132E-DT TRPM7 ATG7 PADI2 VASH1 SOX12 HIF1AN WASF2 INO80D
